SCF ubiquitin ligase complex (GO:0019005)
Saccharomyces cerevisiae, YeastEnrichr library GO Cellular Component 2018

Set type: genes annotated to a Gene Ontology cellular component

Genes (22):
GRR1, HRT1, CDC34, AMN1, CKS1, SAF1, SKP1, RAD7, PFU1, DIA2, YDR131C, HRT3, MET30, UCC1, UFO1, DAS1, MDM30, CDC4, MFB1, CDC53, LUG1, SKP2
